Gene list: pkc-dependent
Species: Homo sapiens
Database: Harmonizome dataset Phosphosite Textmining Biological Term Annotations
Set type: biological term
Association: protein-biological term associations by occurrence of biological term in abstracts of publications describing phosphosite on protein
Measurement: association by text-mining

Genes (98):
- AANAT (aralkylamine N-acetyltransferase)
- ACO1 (aconitase 1)
- ADRA2A (adrenoceptor alpha 2A)
- AGTR2 (angiotensin II receptor type 2)
- AKT1 (AKT serine/threonine kinase 1)
- AQP1 (aquaporin 1 (Colton blood group))
- BAD (BCL2 associated agonist of cell death)
- CACNA1B (calcium voltage-gated channel subunit alpha1 B)
- CAMK2A (calcium/calmodulin dependent protein kinase II alpha)
- CARD11 (caspase recruitment domain family member 11)
- CSPG4 (chondroitin sulfate proteoglycan 4)
- CTNND1 (catenin delta 1)
- CYTH2 (cytohesin 2)
- DRD3 (dopamine receptor D3)
- EGFR (epidermal growth factor receptor)
- ERBB2 (erb-b2 receptor tyrosine kinase 2)
- F3 (coagulation factor III, tissue factor)
- FBXW7 (F-box and WD repeat domain containing 7)
- FSCN1 (fascin actin-bundling protein 1)
- FXYD1 (FXYD domain containing ion transport regulator 1)
- GABRA4 (gamma-aminobutyric acid type A receptor subunit alpha4)
- GABRB1 (gamma-aminobutyric acid type A receptor subunit beta1)
- GABRB3 (gamma-aminobutyric acid type A receptor subunit beta3)
- GJA1 (gap junction protein alpha 1)
- GNAI2 (G protein subunit alpha i2)
- GRIK2 (glutamate ionotropic receptor kainate type subunit 2)
- GRIN2A (glutamate ionotropic receptor NMDA type subunit 2A)
- GRM5 (glutamate metabotropic receptor 5)
- GRM7 (glutamate metabotropic receptor 7)
- GSK3A (glycogen synthase kinase 3 alpha)
- GSK3B (glycogen synthase kinase 3 beta)
- GSTP1 (glutathione S-transferase pi 1)
- HTR1A (5-hydroxytryptamine receptor 1A)
- IKBKB (inhibitor of nuclear factor kappa B kinase subunit beta)
- IRS1 (insulin receptor substrate 1)
- ITGA3 (integrin subunit alpha 3)
- ITGB4 (integrin subunit beta 4)
- KCNJ1 (potassium inwardly rectifying channel subfamily J member 1)
- KCNJ12 (potassium inwardly rectifying channel subfamily J member 12)
- KCNJ3 (potassium inwardly rectifying channel subfamily J member 3)
- KCNJ5 (potassium inwardly rectifying channel subfamily J member 5)
- KCNJ8 (potassium inwardly rectifying channel subfamily J member 8)
- KCNMA1 (potassium calcium-activated channel subfamily M alpha 1)
- KCNN4 (potassium calcium-activated channel subfamily N member 4)
- KIT (KIT proto-oncogene, receptor tyrosine kinase)
- MAPK1 (mitogen-activated protein kinase 1)
- MAPK3 (mitogen-activated protein kinase 3)
- MARCKS (myristoylated alanine rich protein kinase C substrate)
- MYCL (MYCL proto-oncogene, bHLH transcription factor)
- MYH9 (myosin heavy chain 9)
- MYL12B (myosin light chain 12B)
- NHERF1 (NHERF family PDZ scaffold protein 1)
- NOLC1 (nucleolar and coiled-body phosphoprotein 1)
- NOS3 (nitric oxide synthase 3)
- NOX5 (NADPH oxidase 5)
- NPR2 (natriuretic peptide receptor 2)
- PDE3A (phosphodiesterase 3A)
- PDGFRB (platelet derived growth factor receptor beta)
- PEBP1 (phosphatidylethanolamine binding protein 1)
- PITPNA (phosphatidylinositol transfer protein alpha)
- PITPNB (phosphatidylinositol transfer protein beta)
- PLCB3 (phospholipase C beta 3)
- PLCG1 (phospholipase C gamma 1)
- PLEK (pleckstrin)
- PLN (phospholamban)
- PPP1R14A (protein phosphatase 1 regulatory inhibitor subunit 14A)
- PPP1R14B (protein phosphatase 1 regulatory inhibitor subunit 14B)
- PRKCA (protein kinase C alpha)
- PRKCB (protein kinase C beta)
- PRKCG (protein kinase C gamma)
- PRKD1 (protein kinase D1)
- PRKG1 (protein kinase cGMP-dependent 1)
- PTGIR (prostaglandin I2 receptor)
- PTK2B (protein tyrosine kinase 2 beta)
- PXN (paxillin)
- RACK1 (receptor for activated C kinase 1)
- RYR2 (ryanodine receptor 2)
- SCN2A (sodium voltage-gated channel alpha subunit 2)
- SCN5A (sodium voltage-gated channel alpha subunit 5)
- SLC12A5 (solute carrier family 12 member 5)
- SLC1A2 (solute carrier family 1 member 2)
- SLC38A3 (solute carrier family 38 member 3)
- SNAP23 (synaptosome associated protein 23)
- SNAP25 (synaptosome associated protein 25)
- SRC (SRC proto-oncogene, non-receptor tyrosine kinase)
- STAT1 (signal transducer and activator of transcription 1)
- STXBP1 (syntaxin binding protein 1)
- SYK (spleen associated tyrosine kinase)
- TH (tyrosine hydroxylase)
- TNNI3 (troponin I3, cardiac type)
- TNNT2 (troponin T2, cardiac type)
- TRPC3 (transient receptor potential cation channel subfamily C member 3)
- TRPC6 (transient receptor potential cation channel subfamily C member 6)
- TRPM4 (transient receptor potential cation channel subfamily M member 4)
- TRPV1 (transient receptor potential cation channel subfamily V member 1)
- TXN (thioredoxin)
- TYR (tyrosinase)
- VASP (vasodilator stimulated phosphoprotein)
